Organism: Homo sapiens
Source: Human Phenotype Ontology gene annotations

Genes with this phenotype in their diseases (2):
- TNNT2 (troponin T2, cardiac type): cardiomyopathy, familial restrictive, 3 (OMIM:612422, 1/1)
- RAF1 (Raf-1 proto-oncogene, serine/threonine kinase): dilated cardiomyopathy 1NN (OMIM:615916, 9/10)

Further genes annotated to more specific terms (38):
SCNN1A RANGRF CLCNKB CACNA1C SEMA3A MYH6 SCN1B PKP2 TNNC1 SCN10A CITED2 PRKAG2 SLC12A3 RYR1 KCNJ8 AKAP9 TLL1 CACNA2D1 TRPM4 KCND3 GATA4 GYG1 GATA6 POLG OAS2
ABCC9 TBX20 HCN4 NKX2-5 CACNB2 GPD1L SCN3B SCN5A ACTC1 SLMAP SCN2B KCNE3 KCNE5

Phenotype: Abnormal ST segment
An electrocardiographic anomaly of the ST segment, which is the segment that connects the QRS complex and the T wave. The ST segment normally has a duration of 80 to 120 ms, is flat and at the same level (isoelectric) as the PR and TP segment.
Identifier: HP:0012249
Parent terms: is a Abnormal EKG
Child terms with annotated genes: ST segment depression (13); ST segment elevation (26)
